Organism: Homo sapiens
Source: ChEA3 tissue library, circulatory
Content: genes co-expressed with the factor in samples of this tissue

Co-expressed genes (300):
AC004386.4, NMD3, HTATSF1P1, GGT6, CRB1, OR51E2, CIROZ, LYPD4, RP11-492D6.3, LRRC4C, Z97634.3, AC073055.2, RP5-928E24.4, KAT7, TBR1, MARCHF6, RP11-154D6.2, IFNL3P1, UBTFL11, CNOT7, AC091493.1, AC013470.8, GCM1, MYO3B, SENP7,
TBX6, RP1-296G17.3, CACNA1E, OPRK1, OR9Q1, SLITRK2, DLX6, RP11-629F19.1, METTL2A, ASIC2, SLC17A8, RP11-401N16.2, GJD2, TCF24, PAN3, AC013474.4, GRM3, ZNF688, G6PC2, KLHDC7A, PPIL6, ARX, NEK8, LLNLF-187D8.1, DPP6,
SLC3A1, STK31, PCDHA5, ABC7-42418200C9.1, SYT12, RP11-113I24.1, SLC25A48, HMGN2P17, ADAM29, SIX3, AARS1P1, ABC12-47043100G14.2, ABHD17AP7, AC003958.6, AC004062.2, AC004866.1, AC005040.3, AC005042.1, AC005176.1, AC005176.3, AC005178.1, AC005626.3, AC005741.2, AC005777.3, AC005794.1,
AC006070.12, AC006133.7, AC006328.1, AC006328.9, AC006335.10, AC006390.4, AC006499.9, AC007115.3, AC007322.1, AC007322.3, AC007322.5, AC007742.3, AC007967.2, AC007967.4, AC008622.1, AC008641.1, AC008984.7, AC009161.1, LINC03052, AC009237.6, AC009477.7, AC009480.4, AC009491.1, AC009892.2, AC009947.5,
AC009969.1, AC010086.5, AC010141.1, AC010141.6, AC010141.8, AC010154.2, AC010518.2, AC010518.3, AC011233.2, AC011380.1, AC012005.2, AC012075.1, AC012363.1, AC013410.2, AC013442.1, AC015818.6, AC016734.1, AC018696.4, AC018880.1, AC018902.1, AC019185.3, AC022210.1, AC023274.4, AC023274.6, AC024082.3,
AC026449.1, AC027124.2, AC027124.3, AC053503.2, AC055866.1, AC062016.3, AC063956.1, AC063956.2, AC068287.1, AC069499.1, AC073130.2, AC073464.6, AC078974.2, AC087499.8, AC087651.1, AC090955.5, AC091069.1, AC091304.1, AC092170.1, AC092601.1, AC092628.3, AC097463.2, AC097499.2, AC098784.1, AC103563.3,
AC103563.6, AC104581.1, AC105009.1, AC106901.1, AC112719.1, AC114755.2, AC126407.1, AC127391.3, AC133104.2, AC136616.3, AC137675.1, AC138623.1, AC171558.2, ADAM20P3, AF196972.10, AF228730.5, AF238380.8, AGPAT5P1, AL031601.4, AL049872.1, AL135842.1, AL138751.1, AL158839.1, AL162426.1, AL356135.1,
AL591704.7, AL645922.1, AP000244.11, AP000350.8, AP000567.27, AP000648.3, AP000705.6, AP000859.4, AP001506.1, AP001888.1, AP006294.2, AP1B1P2, APOOP3, ARAFP1, ARAFP2, ARAFP3, ARL2BPP7, ARL2BPP8, ARL5AP1, ATP5MC1P8, ATP6V0E1P4, B3GNT2P1, BCRP9, BNIP3P31, BOD1P2,
BOLA3P1, BPY2DP, BRD9P1, BRK1P2, BRWD1P1, BRWD1P2, BTBD7P2, BTG4P1, BUB1P1, C1QL1P1, CDRT15P5, C2orf69P4, CALML5, CDY12P, CDY13P, CDY14P, CDY15P, CDY17P, CDY19P, CDY1B, CDY23P, CDY2B, CDY5P, CDY8P, CDY9P,
CEND1P1, CFTRP3, CH17-132F21.4, CH17-184J24.2, CH17-184J24.3, CH17-184J24.4, CH17-184J24.5, CH17-212P11.6, CH17-212P11.8, CH17-220P3.1, CH17-220P3.2, CH17-220P3.3, CH17-223I5.1, CH17-223I5.10, CH17-223I5.7, CH17-333M13.2, CH17-60O17.6, CHEK2P3, CHEK2P4, CLUHP2, COX6CP8, CR753845.1, CR759815.1, CR847794.1, CRIP1P1,
CRYGEP, CRYGGP, CST11, CST9LP2, CSTP1, CT45A8, CT45A9, CT476828.1, CT476828.10, CT476828.11, CT476828.12, CT476828.13, CT476828.14, CT476828.15, CT476828.16, CT476828.17, CT476828.18, CT476828.19, CT476828.2, CT476828.22, CT476828.23, CT476828.24, CT476828.25, CT476828.3, CT476828.4,
CT476828.6, CT476828.7, CT476828.8, CT476828.9, CT47A1, CT47A10, CT47A2, CT47A3, CT47A4, CT47A5, CT47A6, CT47A7, CT47A8, CT47A9, CTA-21C21.1, CTA-415G2.2, CTB-47B8.4, CTB-60E11.12, CTB-83J4.3, CTC-233O10.1, CTC-258N23.3, CTC-281M20.3, CTC-394G3.1, CTC-457E21.4, CTC-457E21.7

Transcription factor: PLAG1 (PLAG1 zinc finger)
